Phenotype: abnormal olfactory neuron innervation pattern
Species: Mus musculus
Database: Mouse Genome Informatics, Mammalian Phenotype annotations of single-gene genotypes
Description: any changes in the placement, morphology or number of axons from olfactory neurons to an effector tissue or to olfactory glomeruli or olfactory bulb
Identifier: MP:0012014
Parent terms: is a abnormal sensory neuron innervation pattern

Genes whose perturbation gives this phenotype (11):
- Adcy3 (adenylate cyclase 3): Adcy3<tm1Drs>/Adcy3<tm1Drs> PMID:12665798
- Ebf2 (early B cell factor 2): Ebf2<tm1Reed>/Ebf2<tm1Reed> PMID:14993187
- Klf7 (Kruppel-like transcription factor 7 (ubiquitous)): Klf7<tm1Rmz>/Klf7<tm1Rmz> PMID:15964824
- Or10a4 (olfactory receptor family 10 subfamily A member 4): Or10a4<tm1Rax>/Or10a4<+> PMID:9546391; Or10a4<tm2(Or10a5)Rax>/Or10a4<+> PMID:9546391; Or10a4<tm3(Or8a1)Rax>/Or10a4<+> PMID:9546391; 5 more
- Zeb1 (zinc finger E-box binding homeobox 1): Zeb1<Tw>/Zeb1<Tw> PMID:11776395
- Vmn1r49 (vomeronasal 1, receptor 49): Vmn1r49<tm3Mom>/Vmn1r49<tm3Mom> PMID:10219241
- Or10a2 (olfactory receptor family 10 subfamily A member 2): Or10a2<tm1Mom>/Or10a2<tm1Mom> PMID:15186781
- Nrp2 (neuropilin 2): Nrp2<tm1.2Mom>/Nrp2<tm1.2Mom> PMID:12019322
- Chl1 (cell adhesion molecule L1-like): Chl1<tm1Mtg>/Chl1<tm1Mtg> PMID:12391163
- Dlx5 (distal-less homeobox 5): Dlx5<tm1Jlr>/Dlx5<tm1Jlr> PMID:12533617
- Or10a5 (olfactory receptor family 10 subfamily A member 5): Or10a5<tm1Mom>/Or10a5<tm1Mom> PMID:15186781
